# nuclear telomere cap complex (GO:0000783)

Organism: Homo sapiens
Source: miEAA, GO Annotations indirect mature

microRNAs (300):
hsa-miR-511-3p hsa-miR-4999-3p hsa-miR-4793-3p hsa-miR-4477b hsa-miR-4528 hsa-miR-4733-3p hsa-miR-203b-3p hsa-miR-92a-2-5p hsa-miR-4692 hsa-miR-548ay-5p hsa-miR-29b-1-5p hsa-miR-6808-5p hsa-miR-6883-5p hsa-miR-548j-5p hsa-miR-548k hsa-miR-1255b-5p hsa-miR-377-5p hsa-miR-548ak hsa-miR-542-3p hsa-miR-30b-3p hsa-miR-4726-3p hsa-miR-6818-5p hsa-miR-877-3p hsa-miR-520g-5p hsa-miR-3689a-3p
hsa-miR-4742-5p hsa-miR-92a-3p hsa-miR-1247-3p hsa-miR-651-3p hsa-miR-523-5p hsa-miR-100-5p hsa-miR-6516-5p hsa-miR-548y hsa-miR-410-3p hsa-miR-7158-3p hsa-miR-548ar-3p hsa-miR-223-5p hsa-miR-3689c hsa-miR-6134 hsa-miR-454-3p hsa-miR-548l hsa-miR-24-3p hsa-miR-545-5p hsa-miR-423-3p hsa-miR-6884-5p hsa-miR-940 hsa-miR-6835-3p hsa-miR-603 hsa-miR-6888-5p hsa-miR-3149
hsa-miR-484 hsa-miR-6821-3p hsa-miR-6715b-5p hsa-miR-361-5p hsa-miR-6893-5p hsa-miR-3652 hsa-miR-125a-3p hsa-miR-3666 hsa-miR-548am-5p hsa-miR-4680-5p hsa-miR-1207-5p hsa-miR-3135b hsa-miR-5692a hsa-miR-1296-5p hsa-miR-522-5p hsa-miR-3664-5p hsa-miR-6742-3p hsa-miR-8068 hsa-miR-190a-3p hsa-miR-8066 hsa-miR-4446-3p hsa-miR-4295 hsa-miR-3941 hsa-miR-6740-3p hsa-miR-326
hsa-miR-6764-5p hsa-miR-548w hsa-miR-933 hsa-miR-4796-3p hsa-miR-766-3p hsa-let-7e-5p hsa-miR-5189-5p hsa-miR-7703 hsa-miR-15b-5p hsa-miR-6785-5p hsa-miR-4514 hsa-miR-3120-5p hsa-miR-6849-3p hsa-miR-422a hsa-miR-2909 hsa-miR-1226-3p hsa-miR-1915-3p hsa-miR-3164 hsa-miR-548e-5p hsa-miR-590-3p hsa-miR-5197-5p hsa-miR-329-3p hsa-miR-548ad-5p hsa-miR-96-5p hsa-miR-520g-3p
hsa-miR-520h hsa-miR-4430 hsa-miR-6128 hsa-miR-548az-3p hsa-miR-33a-3p hsa-miR-519a-5p hsa-miR-526b-5p hsa-miR-941 hsa-miR-1255a hsa-miR-128-3p hsa-miR-764 hsa-miR-3064-5p hsa-miR-6088 hsa-miR-1285-3p hsa-miR-301a-3p hsa-miR-7854-3p hsa-miR-4770 hsa-miR-1323 hsa-miR-532-5p hsa-miR-1225-3p hsa-miR-892c-5p hsa-miR-665 hsa-miR-129-5p hsa-miR-593-5p hsa-miR-584-5p
hsa-miR-3160-3p hsa-miR-5088-5p hsa-miR-16-5p hsa-miR-4269 hsa-miR-181b-5p hsa-miR-6776-3p hsa-miR-26b-5p hsa-miR-3940-3p hsa-miR-558 hsa-miR-3689b-3p hsa-miR-4649-3p hsa-miR-27a-3p hsa-miR-6720-5p hsa-miR-548c-5p hsa-miR-6860 hsa-miR-654-5p hsa-miR-3682-3p hsa-miR-4501 hsa-miR-3927-5p hsa-miR-130a-3p hsa-miR-124-3p hsa-miR-2467-3p hsa-miR-541-3p hsa-miR-498-5p hsa-miR-193b-3p
hsa-miR-23a-3p hsa-miR-6776-5p hsa-miR-650 hsa-miR-335-5p hsa-miR-548ap-5p hsa-miR-504-3p hsa-miR-4433a-3p hsa-miR-378a-5p hsa-miR-612 hsa-miR-4762-5p hsa-miR-6746-5p hsa-miR-548o-5p hsa-miR-155-5p hsa-miR-526a-5p hsa-miR-7160-5p hsa-miR-1233-5p hsa-miR-508-5p hsa-miR-31-5p hsa-miR-615-3p hsa-miR-3192-5p hsa-miR-4639-3p hsa-miR-548bb-5p hsa-miR-518e-5p hsa-miR-7856-5p hsa-miR-7162-3p
hsa-miR-6512-3p hsa-miR-3620-3p hsa-miR-1248 hsa-miR-767-5p hsa-miR-4323 hsa-miR-4522 hsa-miR-518f-5p hsa-miR-548b-5p hsa-miR-572 hsa-miR-5088-3p hsa-miR-186-5p hsa-miR-548aq-5p hsa-miR-4635 hsa-miR-517-5p hsa-miR-147a hsa-miR-4728-5p hsa-miR-6511a-5p hsa-miR-6510-3p hsa-miR-548h-5p hsa-miR-3929 hsa-miR-939-3p hsa-miR-7112-3p hsa-miR-331-3p hsa-miR-221-3p hsa-miR-106a-3p
hsa-miR-1273h-5p hsa-miR-3120-3p hsa-miR-4487 hsa-miR-548as-5p hsa-miR-548ab hsa-miR-3161 hsa-miR-519b-5p hsa-miR-1324 hsa-miR-559 hsa-miR-6779-5p hsa-miR-6888-3p hsa-miR-758-5p hsa-miR-4758-3p hsa-miR-1910-3p hsa-miR-139-3p hsa-miR-181a-5p hsa-miR-548a-3p hsa-miR-138-5p hsa-miR-7106-5p hsa-miR-4257 hsa-miR-3934-5p hsa-miR-4722-5p hsa-miR-324-3p hsa-miR-149-3p hsa-miR-122-5p
hsa-miR-548e-3p hsa-miR-548a-5p hsa-miR-6790-3p hsa-miR-183-5p hsa-miR-6820-3p hsa-miR-519c-5p hsa-miR-197-3p hsa-miR-3605-5p hsa-miR-1182 hsa-miR-4683 hsa-miR-545-3p hsa-miR-6086 hsa-miR-548av-5p hsa-miR-6778-5p hsa-miR-623 hsa-miR-1228-5p hsa-miR-449c-5p hsa-miR-3158-3p hsa-miR-505-3p hsa-miR-34b-5p hsa-miR-548au-5p hsa-miR-6840-3p hsa-miR-3118 hsa-miR-6499-3p hsa-miR-548f-3p
hsa-miR-6884-3p hsa-miR-2115-3p hsa-miR-512-5p hsa-miR-548ae-5p hsa-miR-346 hsa-miR-1266-5p hsa-miR-4712-3p hsa-miR-548d-5p hsa-miR-196a-3p hsa-miR-5011-5p hsa-miR-6867-5p hsa-miR-7-5p hsa-miR-4768-3p hsa-miR-661 hsa-miR-490-3p hsa-miR-1251-5p hsa-miR-520c-5p hsa-miR-143-3p hsa-miR-6799-5p hsa-miR-6506-3p hsa-miR-218-2-3p hsa-miR-134-5p hsa-miR-7153-3p hsa-miR-518d-5p hsa-miR-8054
hsa-miR-218-5p hsa-let-7b-5p hsa-miR-2682-5p hsa-miR-7977 hsa-miR-4252 hsa-miR-3187-5p hsa-miR-548i hsa-miR-1827 hsa-miR-1277-5p hsa-miR-671-5p hsa-miR-4478 hsa-miR-1233-3p hsa-miR-7851-3p hsa-miR-455-3p hsa-miR-3612 hsa-miR-362-3p hsa-miR-6760-3p hsa-miR-8485 hsa-miR-506-5p hsa-miR-4721 hsa-miR-301b-3p hsa-miR-548ar-5p hsa-miR-485-5p hsa-miR-6780a-5p hsa-miR-130b-3p
